GO term: Rab geranylgeranyltransferase activity
Species: Candida albicans SC5314
Database: Gene Ontology annotations
Description: Catalysis of the reaction: 2 geranylgeranyl diphosphate + protein-cysteine = 2 S-geranylgeranyl-protein + 2 diphosphate. This reaction is the formation of two thioether linkages between the C-1 atom of the geranylgeranyl groups and two cysteine residues within the terminal sequence motifs XXCC, XCXC or CCXX. Known substrates include Ras-related GTPases of a single family and the Rab family.
Identifier: GO:0004663
Synonyms: geranylgeranyl-diphosphate,geranylgeranyl-diphosphate:protein-cysteine geranyltransferase activity; GGTase-II activity; GGTaseII activity; protein geranylgeranyltransferase type II activity; Rab-protein geranylgeranyltransferase activity; RabGGTase activity
Parent terms: is a protein geranylgeranyltransferase activity
Aspect: molecular function
Evidence codes: IBA biological aspect of ancestor

Genes annotated directly (2):
- BET2 (Rab geranylgeranyltransferase): contributes to, IBA
- BET4 (Rab geranylgeranyltransferase): contributes to, IBA
